# 2-methoxy-6-polyprenolphenol 4-hydroxylase activity

Organism: Caenorhabditis elegans
Source: Gene Ontology annotations
Aspect: molecular function
Evidence codes: IEA electronic annotation

Catalysis of the reaction: 2-methoxy-6-(all-trans-polyprenyl)phenol + 2 reduced [2Fe-2S]-[ferredoxin] + O2 + 2 H+ = 2-methoxy-6-(all-trans-polyprenyl)benzene-1,4-diol + 2 oxidized [2Fe-2S]-[ferredoxin] + H2O.

Genes annotated directly (1):
- coq-6 (Ubiquinone biosynthesis monooxygenase COQ6, mitochondrial): enables, IEA

Identifier: GO:0120538
Parent terms: is a oxidoreductase activity, acting on paired donors, with incorporation or reduction of molecular oxygen, reduced iron-sulfur protein as one donor, and incorporation of one atom of oxygen
